Compound: papaverine
Species: Homo sapiens
Database: DSigDB
Evidence: ChEMBL activity

Targets (9):
- CYP3A4 (cytochrome P450 family 3 subfamily A member 4): AC50 1995.26 nM; Potency 1995.3 nM; Potency 2511.9 nM; AC50 2511.89 nM
- EHMT2 (euchromatic histone lysine methyltransferase 2): Potency 5623.4 nM
- NFE2L2 (NFE2 like bZIP transcription factor 2): Potency 7307.8 nM
- CYP2D6 (cytochrome P450 family 2 subfamily D member 6 (gene/pseudogene)): Potency 12589.3 nM
- CYP2C9 (cytochrome P450 family 2 subfamily C member 9): Potency 12589.3 nM
- CBX1 (chromobox 1): Potency 6.0 nM
- CREBBP (CREB binding lysine acetyltransferase): Potency 562.3 nM; Potency 707.9 nM
- THPO (thrombopoietin): Potency 12589.3 nM
- CYP2C19 (cytochrome P450 family 2 subfamily C member 19): Potency 5011.9 nM
